Organism: Dictyostelium discoideum
Source: Gene Ontology annotations
Aspect: biological process
Evidence codes: IMP mutant phenotype

Genes annotated directly (4):
- cln3 (Batten's disease protein Cln3 family protein): acts upstream of or within, IMP (has input aprA) PMID:25330233
- rab8A (Rab GTPase): acts upstream of or within, IMP PMID:15289548
- smlA (hypothetical protein): acts upstream of or within, IMP PMID:8787732
- DDB_G0272192 (hypothetical protein): involved in, IMP (has input ctsD; has input cln5) PMID:32087303; IMP (has input aprA; has input ctnA; has input cadA) PMID:35756993; IMP (has input crtA; has input fimA) PMID:37742391

Further genes annotated to more specific terms (2):
- DDB_G0279823 (hypothetical protein)
- rabS (Rab GTPase)

GO term: regulation of protein secretion
Any process that modulates the frequency, rate or extent of the controlled release of a protein from a cell.
Identifier: GO:0050708
Parent terms: is a regulation of protein transport; is a regulation of secretion by cell
Regulates: regulates protein secretion
Child terms with annotated genes: negative regulation of protein secretion (1); positive regulation of protein secretion (1); regulation of secretion of lysosomal enzymes (2)
